Set: Subcapsular cataract
Species: Homo sapiens
Database: Enrichr library DisGeNET
Set type: genes associated with a disease
Resource: https://www.disgenet.org

Genes (15):
- FOXC1 (forkhead box C1)
- CYP1B1 (cytochrome P450 family 1 subfamily B member 1)
- SMN1 (survival of motor neuron 1, telomeric)
- ALMS1 (ALMS1 centrosome and basal body associated protein)
- FOXE3 (forkhead box E3)
- ABHD12 (abhydrolase domain containing 12, lysophospholipase)
- LRP5 (LDL receptor related protein 5)
- ABHD5 (abhydrolase domain containing 5, lysophosphatidic acid acyltransferase)
- SMN2 (survival of motor neuron 2, centromeric)
- FZD4 (frizzled class receptor 4)
- PAX6 (paired box 6)
- ALDH18A1 (aldehyde dehydrogenase 18 family member A1)
- TGFB1 (transforming growth factor beta 1)
- UNC45B (unc-45 myosin chaperone B)
- PITX2 (paired like homeodomain 2)
